microRNA set: chr1 22577067 22577733
Species: Arabidopsis thaliana
Database: miEAA, miRBase Cluster precursor

microRNAs (2):
ath-MIR842, ath-MIR846
